GO term: regulation of cell budding
Species: Aspergillus nidulans FGSC A4
Database: Gene Ontology annotations
Description: Any process that modulates the frequency, rate or extent of the formation and growth of cell buds.
Identifier: GO:0007116
Parent terms: is a regulation of cell division; is a regulation of asexual reproduction
Regulates: regulates cell budding
Aspect: biological process
Evidence codes: IEA electronic annotation

Genes annotated directly (1):
- bimG: involved in, IEA
